# polynucleotide 3'-phosphatase activity

Organism: Saccharomyces cerevisiae S288C
Source: Gene Ontology annotations
Aspect: molecular function
Evidence codes: IBA biological aspect of ancestor; IDA direct assay; IEA electronic annotation; IMP mutant phenotype

Catalysis of the reaction: a 3'end (2'-deoxyribonucleotide 3'-phosphate)-DNA + H2O = a 3'-end 2'-deoxyribonucleotide-DNA + phosphate.

Genes annotated directly (1):
- TPP1 (polynucleotide 3'-phosphatase): enables, IDA PMID:11278831; IMP PMID:15222769; IEA; IBA

Identifier: GO:0046403
Parent terms: is a phosphatase activity
